glycine decarboxylation via glycine cleavage system
Candida parapsilosis CDC317, Gene Ontology annotations

The chemical reactions and pathways resulting in the breakdown of glycine by oxidative cleavage to carbon dioxide, ammonia, and a methylene group, mediated by enzymes of the glycine cleavage complex.

Identifier: GO:0019464
Parent terms: is a glycine catabolic process
Aspect: biological process
Evidence codes: IEA electronic annotation

Genes annotated directly (1):
- GCV3 (glycine decarboxylase subunit H): acts upstream of or within, IEA
